# CTNNBL1

Organism: Homo sapiens
Source: Harmonizome dataset Pathway Commons Protein-Protein Interactions
Set type: interacting protein
Association: protein-protein associations from low-throughput or high-throughput protein-protein interaction data
Measurement: association by data aggregation

catenin, beta like 1. The protein encoded by this gene is a component of the pre-mRNA-processing factor 19-cell division cycle 5-like (PRP19-CDC5L) protein complex, which activates pre-mRNA splicing and is an integral part of the spliceosome. The encoded protein is also a nuclear localization sequence binding protein, and binds to activation-induced deaminase and is important for antibody diversification. This gene may also be associated with the development of obesity. Alternative splicing results in multiple transcript variants. A pseudogene of this gene has been defined on the X chromosome. [provided by RefSeq, Jul 2013] (NCBI Entrez Gene Database, 56259)

Genes (39):
- ACTA1 (actin alpha 1, skeletal muscle)
- AICDA (activation induced cytidine deaminase)
- BCAS2 (BCAS2 pre-mRNA processing factor)
- BUD31 (BUD31 spliceosome associated protein)
- CALCOCO1 (calcium binding and coiled-coil domain 1)
- CDC5L (cell division cycle 5 like)
- CWC15 (CWC15 spliceosome associated protein)
- DDX21 (DExD-box helicase 21)
- H4C6 (H4 clustered histone 6)
- HECW2 (HECT, C2 and WW domain containing E3 ubiquitin protein ligase 2)
- HNF4A (hepatocyte nuclear factor 4 alpha)
- HNRNPK (heterogeneous nuclear ribonucleoprotein K)
- HSPA4 (heat shock protein family A (Hsp70) member 4)
- IK (IK cytokine)
- KPNA1 (karyopherin subunit alpha 1)
- KPNA2 (karyopherin subunit alpha 2)
- LUC7L (LUC7 like)
- NPM1 (nucleophosmin 1)
- NSRP1 (nuclear speckle splicing regulatory protein 1)
- PLRG1 (pleiotropic regulator 1)
- PPP1R8 (protein phosphatase 1 regulatory subunit 8)
- PRMT5 (protein arginine methyltransferase 5)
- PRPF19 (pre-mRNA processing factor 19)
- PRPF3 (pre-mRNA processing factor 3)
- PRPF31 (pre-mRNA processing factor 31)
- RBM39 (RNA binding motif protein 39)
- SF3A2 (splicing factor 3a subunit 2)
- SNW1 (SNW domain containing 1)
- SPP1 (secreted phosphoprotein 1)
- SRPK2 (SRSF protein kinase 2)
- STAMBP (STAM binding protein)
- STAT1 (signal transducer and activator of transcription 1)
- SUMO2 (small ubiquitin like modifier 2)
- U2SURP (U2 snRNP associated SURP domain containing)
- UBC (ubiquitin C)
- VCP (valosin containing protein)
- WBP11 (WW domain binding protein 11)
- WDR77 (WD repeat domain 77)
- ZCCHC10 (zinc finger CCHC-type containing 10)

Link: http://www.ncbi.nlm.nih.gov/gene/56259
